# cyclic pyranopterin monophosphate synthase activity (GO:0061799)

Organism: Mus musculus
Source: miEAA, GO Annotations indirect mature

microRNAs (13):
mmu-miR-466d-5p mmu-miR-466o-5p mmu-miR-466b-5p mmu-miR-466i-5p mmu-miR-431-5p mmu-miR-466a-5p mmu-miR-466p-5p mmu-miR-1187 mmu-miR-466k mmu-miR-466l-5p mmu-miR-466c-5p mmu-miR-669e-5p mmu-miR-466e-5p
